# Balanoposthitis

Organism: Homo sapiens
Source: Enrichr library PheWeb 2019
Set type: genes mapped to variants associated with a trait
Resource: http://pheweb.sph.umich.edu/

Genes (10):
- CCNH (cyclin H)
- CCZ1B (CCZ1B vacuolar protein trafficking and biogenesis associated)
- GSTA1 (glutathione S-transferase alpha 1)
- GSTA2 (glutathione S-transferase alpha 2)
- GSTA5 (glutathione S-transferase alpha 5)
- IST1 (IST1 factor associated with ESCRT-III)
- LINC01619 (long independently transcribed non-coding RNA 1619)
- MAL (mal, T cell differentiation protein (MAL blood group))
- RASA1 (RAS p21 protein activator 1)
- TEKT4 (tektin 4)
